Gene set: GOMF_HISTONE_METHYLTRANSFERASE_ACTIVITY
Species: Mus musculus
Database: MSigDB 2026.2.Mm, GO molecular function
Description: histone methyltransferase activity
Exact source: GO:0042054

Members (62):
Setdb2 Suz12 Setd1a Suv39h1 Kmt2e Ntmt1 N6amt1 Prmt5 Nsd1 Setd5 Prmt1 Ehmt1 Setdb1 Ash1l Jarid2 Kmt5a Ehmt2 Setd2 Kdm6b Prmt3 Setd3 Prmt8 Setd1b Setd7 Setbp1
Smyd3 Kmt2b Prdm16 Carm1 Prmt2 Wdr5 Smyd5 Prmt9 Kmt2d Setd4 Kmt5c Prdm2 Smyd1 Suv39h2 Trp53bp1 Kmt2a Ezh2 Kmt5b Setmar Setd6 Prmt7 Mettl23 Prdm13 Prdm6 Prdm8
Dot1l Nsd3 Prmt6 Ash2l Prdm9 Nsd2 Kmt2c Ezh1 Mecom Smyd2 Fbl Fbll1
